Term: bone marrow stromal cell
Species: Homo sapiens
Database: TISSUES (Jensen lab), knowledge channel; confidence from 1 to 5
Identifier: BTO:0004122
Parent terms: is a stromal cell
Aspect: BrendaTissueOBO

Genes annotated directly: confidence 4, UniProtKB-RC (9):
- ADSS1 (adenylosuccinate synthase 1)
- CHD9 (chromodomain helicase DNA binding protein 9)
- CST9 (cystatin 9)
- ZFYVE1 (zinc finger FYVE-type containing 1)
- CAMK2N1 (calcium/calmodulin dependent protein kinase II inhibitor 1)
- TXNRD1 (thioredoxin reductase 1)
- HMGN5 (high mobility group nucleosome binding domain 5)
- IL15RA (interleukin 15 receptor subunit alpha)
- KIF18A (kinesin family member 18A)
